autosomal dominant nonsyndromic deafness 74
Rattus norvegicus, Alliance of Genome Resources disease annotations

An autosomal dominant nonsyndromic deafness that has material basis in heterozygous mutation in the PDE1C gene on chromosome 7p14.3.

Identifier: DOID:0112165
Synonyms: autosomal dominant deafness 74; DFNA74; HEARING LOSS, AUTOSOMAL DOMINANT 74
Parent terms: is a autosomal dominant nonsyndromic deafness
Evidence codes: IEA electronic annotation

Associated genes (1):
- Pde1c (phosphodiesterase 1C): implicated via orthology, IEA based on PDE1C (Hsa)
